Organism: Homo sapiens
Source: GenCC gene-disease validity submissions

Genes (1):
- XIST (X inactive specific transcript): strong (x-linked, PanelApp Australia)

Disease: X inactivation, familial skewed, 1
Identifier: MONDO:0026404
